CDK8
Homo sapiens, Harmonizome dataset KEA Substrates of Kinases

cyclin-dependent kinase 8. The protein encoded by this gene is a member of the cyclin-dependent protein kinase (CDK) family. CDK family members are highly similar to the gene products of Saccharomyces cerevisiae cdc28, and Schizosaccharomyces pombe cdc2, and are known to be important regulators of cell cycle progression. This kinase and its regulatory subunit cyclin C are components of the RNA polymerase II holoenzyme complex, which phosphorylates the carboxy-terminal domain (CTD) of the largest subunit of RNA polymerase II. This kinase has also been shown to regulate transcription by targeting the CDK7/cyclin H subunits of the general transcription initiation factor IIH (TFIIH), thus providing a link between the 'Mediator-like' protein complexes and the basal transcription machinery. [provided by RefSeq, Jul 2008] (NCBI Entrez Gene Database, 1024)

Link: http://www.ncbi.nlm.nih.gov/gene/1024
Set type: kinase
Association: substrate-kinase associations from low-throughput or high-throughput phosphoproteomics data
Measurement: association by data aggregation

Genes (4):
E2F1 SMAD3 SMAD1 CCNH
